autosomal dominant nonsyndromic deafness 21
Mus musculus, Alliance of Genome Resources disease annotations

An autosomal dominant nonsyndromic deafness that has material basis in variation in the chromosome region 6p24.1-p22.3.

Identifier: DOID:0110551
Synonyms: autosomal dominant deafness 21; autosomal dominant nonsyndromic hearing loss 21; DFNA21
Parent terms: is a autosomal dominant nonsyndromic deafness
Evidence codes: IEA electronic annotation

Associated genes (1):
- Ripor2 (RHO family interacting cell polarization regulator 2): implicated via orthology, IEA based on RIPOR2 (Hsa)
